Organism: Homo sapiens
Source: DGIdb

Targets (5):
- HDAC8 (histone deacetylase 8): inhibitor; GuideToPharmacology
- NRAS (NRAS proto-oncogene, GTPase): JAX-CKB
- HDAC6 (histone deacetylase 6): inhibitor; GuideToPharmacology
- BRAF (B-Raf proto-oncogene, serine/threonine kinase): JAX-CKB
- HDAC1 (histone deacetylase 1): inhibitor; DTC, GuideToPharmacology

Compound: TUBASTATIN A
